Organism: Mus musculus
Source: MSigDB 2026.2.Mm, GO biological process

Members (11):
Cited1, Kat2b, Prkaca, Phex, Pth, Itga2, Sost, Gnas, Wnt10b, Mef2c, Fos

Gene set: GOBP_RESPONSE_TO_PARATHYROID_HORMONE
response to parathyroid hormone
Exact source: GO:0071107
